# ubiquitin ligase complex

Organism: Dictyostelium discoideum
Source: Gene Ontology annotations
Aspect: cellular component
Evidence codes: IBA biological aspect of ancestor; IEA electronic annotation; ISS sequence or structural similarity

A protein complex that includes a ubiquitin-protein ligase and enables ubiquitin protein ligase activity. The complex also contains other proteins that may confer substrate specificity on the complex.

Genes annotated directly (2):
- cand1 (HEAT repeat-containing protein): part of, ISS
- sugt1 (SGS domain-contantaing protein): part of, ISS

Genes annotated directly: part of, IBA (29):
- DDB_G0288683 (hypothetical protein)
- DDB_G0277577 (hypothetical protein)
- rbrA (C3HC4-type zinc finger-containing protein)
- DDB_G0283425 (hypothetical protein)
- DDB_G0284325 (hypothetical protein)
- DDB_G0276047 (hypothetical protein)
- DDB_G0289043 (hypothetical protein)
- DDB_G0275145 (hypothetical protein)
- DDB_G0271956 (IBR zinc finger-containing protein)
- DDB_G0270130 (hypothetical protein)
- DDB_G0287859 (Zinc finger, N-recognin domain-containing protein)
- DDB_G0285987 (hypothetical protein)
- DDB_G0279265 (UPF0559 protein)
- amfr (hypothetical protein)
- DDB_G0292128 (hypothetical protein)
- DDB_G0278981 (TRIAD1 protein)
- DDB_G0285763 (hypothetical protein)
- DDB_G0287799 (RING zinc finger-containing protein)
- DDB_G0291011 (hypothetical protein)
- DDB_G0292642 (hypothetical protein)
- DDB_G0286289 (hypothetical protein)
- DDB_G0275171 (hypothetical protein)
- DDB_G0283475 (hypothetical protein)
- DDB_G0276793 (hypothetical protein)
- DDB_G0288473 (hypothetical protein)
- DDB_G0288093 (RING zinc finger-containing protein)
- cnrK (RING zinc finger-containing protein)
- DDB_G0283939 (hypothetical protein)
- DDB_G0291612 (hypothetical protein)

Genes annotated directly: part of, IEA (5):
ppil2, DDB_G0283193, DDB_G0282185, nosA, DDB_G0293212

Further genes annotated to more specific terms (58):
DDB_G0285177, rbx1, rad6, DDB_G0286565, DDB_G0278049, anapc6, nedd8, cdc20, cdc26, rad18, DDB_G0268826, DDB_G0276529, culB, DDB_G0293070, DDB_G0288313, cdh1, DDB_G0288597, DDB_G0291902, cks1, DDB_G0283017, armc8, fpaB-1, ercc8, anapc8, DDB_G0293032,
DDB_G0268536, culA, DDB_G0290985, fbxA, anapc10, fpaB-2, DDB_G0292780, DDB_G0281369, DDB_G0276815, DDB_G0280895, anapc5, maea, anapc3, bre1, DDB_G0269686, fpaA, wdr23, culD, DDB_G0274829, DDB_G0292312, DDB_G0284149, DDB_G0274961, DDB_G0269022, anapc2, DDB_G0287415,
culC, anapc1, DDB_G0287407, culE, DDB_G0269608, anapc11, anapc4, DDB_G0277075

Identifier: GO:0000151
Parent terms: is a intracellular protein-containing complex; is a transferase complex
Child terms with annotated genes: nuclear ubiquitin ligase complex (13); cytoplasmic ubiquitin ligase complex (6); cullin-RING ubiquitin ligase complex (47); HULC complex (2); GID complex (7); Rad6-Rad18 complex (1)
